Transcription factor: ZNF879 (zinc finger protein 879)
Species: Homo sapiens
Database: ChEA3 tissue library, cervix
Content: genes co-expressed with the factor in samples of this tissue

Co-expressed genes (300):
ELOVL4, ZNF354C, MAGEE1, TRAM1L1, EHD3, ELK3, ZSCAN23, ZNF730, WASF3, PCDHA11, SRPX, DZIP1, PCDHGC3, CYYR1, ZNF658B, MAP4K4, PCDHB6, TRPC1, ZNF658, PCDHGA7, CCDC8, ZNF287, PCDHAC1, IL13RA2, EDNRA,
NTM, IL17D, DSTN, PCDHGB5, ZNF606, TBX18, AMIGO2, GPR176, CYGB, TWSG1, SPIN1, ZNF518B, TFPI2, CORO1C, RADX, ESM1, SLC66A1LP, SYT1, PCDHGC5, FAM3C, CGGBP1, EVC2, CAMK2N1, FBXL21P, MBOAT2,
SGCB, ANTXR2, DKK1, AIDA, B3GALNT1, GRIP1, KCTD8, SLC26A7, PTHLH, STEAP1, YWHAQ, RBM46, LCA5, GPR150, RAP2A, LHFPL6, TCF7L1, C18orf54, ZFP28, NUDT11, ADD1, CCIN, SCOC, SEPTIN2, KPNA3,
WIF1, DKK3, ZNF878, ADH5, BEX2, SMIM43, FAM3C2P, EVA1A, KATNAL1, FHOD3, IL20RA, ZNF625-ZNF20, NT5E, HS3ST3A1, MACROH2A2, MAP9, PRNP, PKIA, ZNF726, EIF5A2, VSTM2L, RP11-163O19.8, MCC, ARL6, KAT14,
AP3S1, CPNE3, BNIP3P17, VEGFC, SH3BGRL2, RASL11B, MATN3, ZNF491, TMBIM1, ZMYND11, EXOC5, PAK2, ZBTB38, ZNF436, ACVR1C, SFTPD, PLPPR5, INSYN2B, FGF5, SEC23A, RPL7AP28, LRATD1, WDFY1, CDH20, BEX1,
HEBP2, ZFP36L1, SGMS2, SOX30, PTMA, PCDH20, MMP14, SLC4A3, MAP10, HERC3, TMX4, PALM2AKAP2, RAB14, DENR, GALNT5, ZDHHC20, RP11-810K23.10, TRNP1, ARL4C, INPP4B, CCDC184, NHLRC1, BBS7, CNTNAP3P2, OSBPL8,
MTND1P8, IFT52, STEAP1B, EFNB2, RPSAP52, CPOX, PPP2R5E, ANKRD50, RP11-478C6.6, AC006116.27, DCBLD2, AL022397.1, PTPRA, PI4K2B, RP11-1365D11.1, CD109, NAA20, PCNP, MTMR6, NETO1, RAG1, ZNF134, C12orf75, SNX18, DCTD,
HMGA2, PREP, ZNF214, EIF4A2P1, AKT3, SLFN5, TRAPPC6B, ARHGAP29, TPT1, LLNLR-285B5.1, STK39, EPHB2, RIPPLY2, ZNF732, SEPTIN11, RBM11, COPS8, BMPR2, TPM4, SNX7, ARCN1, CAP1, PHEX, PFN2, PJA1,
LRRC8C, CTD-2623N2.3, EMP1, FLRT3, ALDH1A3, GCNT1, HMGB1, PYGB, LPAR1, APCDD1L, SOX9, CNTN1, TMED7, KLHL5, BNC1, RAB38, LRRCC1, C19orf18, SRC, RSPO4, UAP1, SPCS3, CYP2J2, NEDD1, VAMP3,
KCNQ5, CCNI, PPP1R14C, FST, SLC44A1, WWTR1, CDC42, ZNF560, ADGRF4, SNAI2, CHMP3, REEP3, RPL29P19, CDC42EP5, UBE2E3, ACTR2, ALCAM, ARB2BP, HSD17B3, OR2W3, CNN3, NET1, QRFPR, ARF6, FAM171A1,
RPS26P4, ZBED2, DCK, RP11-529A4.7, PTBP3, TRIP12, HNRNPUL2, COL22A1, SMARCA5, CMPK1, GABRA5, ADAM9, UBE2R2, RP11-402P6.12, CDHR1, PRR18, HOXA2, FOXD1, GSTP1, TMEM184C, CASP3, SPTLC1, MANEA, PGAP4, EMB,
LAMC2, S100A14, SH2D5, CYP24A1, GPR19, PEA15, NAA50, SUGCT, B4GALT6, CAV1, RAB6A, SLITRK6, TDRP, ASIC2, ZNF542P, POPDC3, SYPL1, TMEM230, LAMA3, CGB8, ISM2, RAB18, SMIM17, GPAT2, HTR1B
